Organism: Homo sapiens
Source: Enrichr library GWAS Catalog 2025
Set type: genes mapped to variants associated with a trait
Resource: https://www.ebi.ac.uk/gwas

Genes (25):
- CPED1 (cadherin like and PC-esterase domain containing 1)
- DAO (D-amino acid oxidase)
- EBAG9 (estrogen receptor binding site associated antigen 9)
- ESRRG (estrogen related receptor gamma)
- FSTL5 (follistatin like 5)
- GALNT13 (polypeptide N-acetylgalactosaminyltransferase 13)
- GRIA4 (glutamate ionotropic receptor AMPA type subunit 4)
- KLHL29 (kelch like family member 29)
- LATS1 (large tumor suppressor kinase 1)
- LRP11 (LDL receptor related protein 11)
- LYPD6 (LY6/PLAUR domain containing 6)
- MACC1 (MET transcriptional regulator MACC1)
- MRTFB (myocardin related transcription factor B)
- P3H2 (prolyl 3-hydroxylase 2)
- PCLO (piccolo presynaptic cytomatrix protein)
- PHGDH (phosphoglycerate dehydrogenase)
- PLXDC2 (plexin domain containing 2)
- SGSM1 (small G protein signaling modulator 1)
- SLC16A9 (solute carrier family 16 member 9)
- SLC24A3 (solute carrier family 24 member 3)
- SMOC2 (SPARC related modular calcium binding 2)
- SULF2 (sulfatase 2)
- THEMIS (thymocyte selection associated)
- TMEM229B (transmembrane protein 229B)
- ZFYVE28 (zinc finger FYVE-type containing 28)

Set: NICOTINE DEPENDENCE AND MAJOR DEPRESSION (SEVERITY OF COMORBIDITY)
